Organism: Rattus norvegicus
Source: Gene Ontology annotations
Aspect: biological process
Evidence codes: IBA biological aspect of ancestor; IEA electronic annotation; IMP mutant phenotype; ISO sequence orthology; ISS sequence or structural similarity

Genes annotated directly (4):
- Rflnb (refilin B): acts upstream of or within, ISO | involved in, IEA; IBA
- Rflna (refilin A): acts upstream of or within, ISO | involved in, IEA
- Eef1a1 (eukaryotic translation elongation factor 1 alpha 1): involved in, ISS
- Dnm2 (dynamin 2): involved in, IMP PMID:19605363; IMP PMID:35620056; ISS; ISO

Further genes annotated to more specific terms (73):
Abl2, Actn1, Actn4, Add1, Add2, Aif1, Aif1l, Arpin, Arrb1, Baiap2, Baiap2l1, Cald1, Cnp, Coro1b, Cul3, Diaph3, Dmtn, Dpysl3, Eln, Eps8, Espn, Espnl, Ezr, Fam107a, Fam171a1,
Fhdc1, Fmn1, Fmn2, Fscn1, Fscn2, Fscn3, Gas7, Hsp90b1, Ilk, Itgb5, Kctd13, Lcp1, Lima1, Limd2, Lims1, Luzp1, Marcks, Myh10, Myh11, Myh9, Myl9, Myo1a, Myo1b, Parva, Pawr,
Pcdh15, Pdlim1, Pdxp, Phactr1, Pls1, Pls3, Ptk2b, Rhoa, Rhod, Shroom1, Shtn1, Sorbs1, Spag6l, Spire1, Spire2, Src, Srf, Swap70, Tnfaip1, Triobp, Ush1c, Zeb2, Zyx

GO term: actin filament bundle organization
A process that results in the assembly, arrangement of constituent parts, or disassembly of an actin filament bundle.
Identifier: GO:0061572
Parent terms: is a actin filament organization
Child terms with annotated genes: actin filament bundle assembly (73); actin filament bundle distribution (4); formin-nucleated actin cable organization (4)
